platelet-type bleeding disorder 10
Caenorhabditis elegans, Alliance of Genome Resources disease annotations

A blood platelet disease characterized by autosomal recessive inheritance of variable bleeding tendency, thrombocytopenia, giant platelets, and prolonged bleeding times that has material basis in homozygous or compound heterozygous mutation in the CD36 antigen gene on chromosome 7q21.

Identifier: DOID:0111046
Synonyms: BDPLT10; CD36 Deficiency; platelet glycoprotein IV deficiency
Parent terms: is a autosomal recessive disease; is a blood platelet disease; is a Inherited Blood Coagulation Disease
Evidence codes: IEA electronic annotation

Associated genes (8):
- srp-8 (Serpin domain-containing protein): marker via orthology, IEA based on SERPINE1 (Hsa)
- srp-2 (Serpin domain-containing protein): marker via orthology, IEA based on SERPINE1 (Hsa)
- scav-5 (SCAVenger receptor (CD36 family) related): implicated via orthology, IEA based on CD36 (Hsa), Cd36 (Mmu)
- scav-6 (SCAVenger receptor (CD36 family) related): implicated via orthology, IEA based on CD36 (Hsa), Cd36 (Mmu)
- scav-4 (SCAVenger receptor (CD36 family) related): implicated via orthology, IEA based on CD36 (Hsa), Cd36 (Mmu)
- scav-3 (Sensory neuron membrane protein 2): implicated via orthology, IEA based on CD36 (Hsa), Cd36 (Mmu)
- scav-2 (SCAVenger receptor (CD36 family) related): implicated via orthology, IEA based on CD36 (Hsa), Cd36 (Mmu)
- scav-1 (SCAVenger receptor (CD36 family) related): implicated via orthology, IEA based on CD36 (Hsa)
